COQ3 (Saccharomyces cerevisiae): relations recorded in curated interaction databases

COQ3 interacts with CCR4 (BioGRID) [PMID 29158339]; COQ4 (IntAct/BioGRID) [PMID 15792955, 17391640, 25631044]; COQ5 (IntAct/BioGRID) [PMID 17391640, 25631044]; COQ6 (BioGRID) [PMID 15792955, 25631044]; COQ9 (IntAct/BioGRID) [PMID 17391640, 25631044, 28539364]; PEF1 (BioGRID) [PMID 25631044]; SSA1 (BioGRID) [PMID 22940862, 25631044]; SSA2 (BioGRID) [PMID 25631044].
COQ3 is affected by FAD(3-) (IntAct) [PMID 14681455, 24470391]; iron cation (IntAct) [PMID 14681455, 24470391].
COQ3 is in a complex with COQ4 (IntAct) [PMID 14681455, 24470391]; COQ5 (IntAct) [PMID 14681455, 24470391]; COQ6 (IntAct) [PMID 14681455, 24470391]; COQ9 (IntAct) [PMID 14681455, 24470391].